Organism: Homo sapiens
Source: MSigDB 2026.2.Hs, GO biological process

Members (36):
ACE, ACE2, AGT, AGTR1, AGTR2, ANPEP, ATP6AP2, CMA1, CORIN, CPA3, CTSG, CTSZ, CYBA, CYP11B2, ECE1, EDN1, EDN2, EDN3, EDNRB, ENPEP, F2R, F2RL1, HSD11B2, MME, MRGPRD,
NOS3, OR51E2, PCSK5, PDE1C, PIEZO2, PRCP, PREP, RASL10B, REN, SERPINF2, TACR1

Gene list: GOBP_REGULATION_OF_SYSTEMIC_ARTERIAL_BLOOD_PRESSURE_BY_HORMONE
regulation of systemic arterial blood pressure by hormone
Exact source: GO:0001990
